Luminal epithelial cell, Breast, Breast Cancer
Homo sapiens, CellMarker 2.0

Cell Ontology: CL:0002237
Papers: Differential Survival and Therapy Benefit of Patients with Breast Cancer Are Characterized by Distinct Epithelial and Immune Cell Microenvironments. Clinical cancer research : an official journal of the American Association for 2021 (PMID 34965952)
Tissue: Breast
Condition: Breast Cancer

Marker genes (13):
- AR (androgen receptor): review (PMID 34965952)
- CD24 (CD24 molecule): review (PMID 34965952)
- CD44 (CD44 molecule (IN blood group)): review (PMID 34965952)
- CDH1 (cadherin 1): review (PMID 34965952)
- EPCAM (epithelial cell adhesion molecule): review (PMID 34965952)
- ERBB2 (erb-b2 receptor tyrosine kinase 2): review (PMID 34965952)
- ESR1 (estrogen receptor 1): review (PMID 34965952)
- KRT15 (keratin 15): review (PMID 34965952)
- KRT23 (keratin 23): review (PMID 34965952)
- KRT81 (keratin 81): review (PMID 34965952)
- MKI67 (marker of proliferation Ki-67): review (PMID 34965952)
- MUC1 (mucin 1, cell surface associated): review (PMID 34965952)
- PGR (progesterone receptor): review (PMID 34965952)
